Organism: Homo sapiens
Source: Harmonizome dataset Pathway Commons Protein-Protein Interactions
Set type: interacting protein
Association: protein-protein associations from low-throughput or high-throughput protein-protein interaction data
Measurement: association by data aggregation

Genes (43):
DYNC1H1 DYNLL2 SACK1H TUBGCP6 TUBGCP4 APP CDK5RAP2 ZNF618 SACK1B CSNK1D CDKN2A UNC45A SNX22 CSNK1A1 UBC SNX24 NEDD1 TUBG2 TUBGCP2 CSNK1E SEC23B TUBG1 PRICKLE3 DYNLL1 EPM2AIP1
SEC16A TUBGCP5 LGALS3BP NSUN2 BACH1 USP34 AIFM1 DBR1 SACK1D SEC13 HMMR RASAL2 MZT2B ACACA TUBGCP3 SACK1G DNAJA1 IKBKG

Gene set: MZT2A
mitotic spindle organizing protein 2A.  (NCBI Entrez Gene Database, 653784)
Link: http://www.ncbi.nlm.nih.gov/gene/653784
